# L-cysteine transmembrane transport

Organism: Danio rerio
Source: Gene Ontology annotations
Aspect: biological process
Evidence codes: IBA biological aspect of ancestor

The directed movement of L-cysteine across a membrane.

Genes annotated directly (1):
- mfsd12a (major facilitator superfamily domain containing 12a): involved in, IBA

Identifier: GO:1903712
Parent terms: is a L-cysteine transport; is a L-alpha-amino acid transmembrane transport
